# Intrinsic factor congenital deficiency of

Organism: Homo sapiens
Source: Enrichr library Rare Diseases AutoRIF Gene Lists
Set type: genes associated with a disease
Resource: https://amp.pharm.mssm.edu/geneshot/

Genes (48):
- EIF2B5 (eukaryotic translation initiation factor 2B subunit epsilon)
- CBL (Cbl proto-oncogene)
- HAND2 (heart and neural crest derivatives expressed 2)
- MMUT (methylmalonyl-CoA mutase)
- FUT2 (fucosyltransferase 2 (H blood group))
- SMAD2 (SMAD family member 2)
- TCN2 (transcobalamin 2)
- NTM (neurotrimin)
- FOXP3 (forkhead box P3)
- PAX6 (paired box 6)
- ADAMTS13 (ADAM metallopeptidase with thrombospondin type 1 motif 13)
- VWF (von Willebrand factor)
- CBLB (Cbl proto-oncogene B)
- CASP3 (caspase 3)
- ERBIN (erbb2 interacting protein)
- FOS (Fos proto-oncogene, AP-1 transcription factor subunit)
- DUOXA2 (dual oxidase maturation factor 2)
- EIF2B1 (eukaryotic translation initiation factor 2B subunit alpha)
- TNF (tumor necrosis factor)
- C3 (complement C3)
- TCN1 (transcobalamin 1)
- CBLC (Cbl proto-oncogene C)
- CUBN (cubilin)
- GLA (galactosidase alpha)
- RYK (receptor like tyrosine kinase)
- AKT1 (AKT serine/threonine kinase 1)
- ZFPM2 (zinc finger protein, FOG family member 2)
- GATA3 (GATA binding protein 3)
- CBLIF (cobalamin binding intrinsic factor)
- CCDC88A (coiled-coil and HOOK domain protein 88A)
- HAND1 (heart and neural crest derivatives expressed 1)
- EIF2B2 (eukaryotic translation initiation factor 2B subunit beta)
- PPM1D (protein phosphatase, Mg2+/Mn2+ dependent 1D)
- STAT1 (signal transducer and activator of transcription 1)
- AMN (amnion associated transmembrane protein)
- STAT3 (signal transducer and activator of transcription 3)
- ERBB2 (erb-b2 receptor tyrosine kinase 2)
- SRC (SRC proto-oncogene, non-receptor tyrosine kinase)
- DUOX2 (dual oxidase 2)
- CA2 (carbonic anhydrase 2)
- GATA4 (GATA binding protein 4)
- SMAD3 (SMAD family member 3)
- G6PC3 (glucose-6-phosphatase catalytic subunit 3)
- KRAS (KRas proto-oncogene, GTPase)
- DUOX1 (dual oxidase 1)
- GAA (alpha glucosidase)
- CYP2C9 (cytochrome P450 family 2 subfamily C member 9)
- TTPA (alpha tocopherol transfer protein)
